Organism: Homo sapiens
Source: Rat Genome Database disease ontology annotations
Evidence codes: EXP inferred from experiment; IAGP association of genotype and phenotype; ISO sequence orthology

Genes annotated directly (60):
- ACE (angiotensin I converting enzyme): treatment, ISO PMID:30127255
- ACE2 (angiotensin converting enzyme 2): treatment, ISO PMID:32604820
- ADAM10 (ADAM metallopeptidase domain 10): EXP from CTD PMID:32715474
- ADH4 (alcohol dehydrogenase 4 (class II), pi polypeptide): ISO PMID:22781937
- ADORA1 (adenosine A1 receptor): EXP from CTD PMID:19092996
- AGT (angiotensinogen): treatment, ISO PMID:32604820
- AGTR1 (angiotensin II receptor type 1): treatment, ISO PMID:30127255
- AGTR2 (angiotensin II receptor type 2): treatment, ISO PMID:32604820
- AHR (aryl hydrocarbon receptor): treatment, ISO PMID:30127255; ISO PMID:31489946
- AHRR (aryl hydrocarbon receptor repressor): treatment, ISO PMID:30127255; ISO PMID:31489946; ISO PMID:32604820
- ANK3 (ankyrin 3): IAGP PMID:31372216 | susceptibility, IAGP PMID:27824361
- ARNT (aryl hydrocarbon receptor nuclear translocator): treatment, ISO PMID:31489946
- ASIP (agouti signaling protein): ISO from CTD PMID:32937126
- ATM (ATM serine/threonine kinase): EXP from CTD PMID:21177254
- ATP6AP2 (ATPase H+ transporting accessory protein 2): treatment, ISO PMID:32604820
- BDNF (brain derived neurotrophic factor): ISO PMID:18262500; ISO PMID:24334784; ISO PMID:32497709; 1 more | sexual dimorphism, ISO PMID:26180184 | treatment, ISO PMID:25442671
- BMP2 (bone morphogenetic protein 2): EXP from CTD PMID:29800642
- CARTPT (CART prepropeptide): ISO PMID:30825582
- CBS (cystathionine beta-synthase): sexual dimorphism, ISO PMID:26180184
- CCN2 (cellular communication network factor 2): EXP from CTD PMID:21258935
- CREB1 (cAMP responsive element binding protein 1): ISO PMID:33915201
- CRHR1 (corticotropin releasing hormone receptor 1): sexual dimorphism, ISO PMID:29990678
- CYP1A1 (cytochrome P450 family 1 subfamily A member 1): treatment, ISO PMID:30127255; ISO PMID:31489946
- CYP2D6 (cytochrome P450 family 2 subfamily D member 6 (gene/pseudogene)): EXP from CTD PMID:15570195
- CYP2E1 (cytochrome P450 family 2 subfamily E member 1): ISO PMID:22781937
- DRD3 (dopamine receptor D3): ISO PMID:31417344
- EGR1 (early growth response 1): ISO PMID:26180184
- FGF2 (fibroblast growth factor 2): EXP from CTD PMID:19014962
- FOSB (FosB proto-oncogene, AP-1 transcription factor subunit): EXP from CTD PMID:26411935
- GRIA1 (glutamate ionotropic receptor AMPA type subunit 1): ISO PMID:25129673
- GRIA2 (glutamate ionotropic receptor AMPA type subunit 2): ISO PMID:25129673; ISO PMID:26305322
- IL6 (interleukin 6): sexual dimorphism, ISO PMID:29089335
- LEP (leptin): ISO PMID:29089335
- MAOA (monoamine oxidase A): EXP from CTD PMID:22340208
- MAS1 (MAS1 proto-oncogene, G protein-coupled receptor): treatment, ISO PMID:32604820
- MAT2A (methionine adenosyltransferase 2A): sexual dimorphism, ISO PMID:26180184
- MTHFR (methylenetetrahydrofolate reductase): sexual dimorphism, ISO PMID:26180184
- MTR (5-methyltetrahydrofolate-homocysteine methyltransferase): sexual dimorphism, ISO PMID:26180184
- MYOD1 (myogenic differentiation 1): EXP from CTD PMID:21258934
- NGF (nerve growth factor): ISO PMID:24334784
- NOS1 (nitric oxide synthase 1): treatment, ISO PMID:31489946
- NOS3 (nitric oxide synthase 3): treatment, ISO PMID:31489946
- NOTCH2 (notch receptor 2): EXP from CTD PMID:32715474
- NR3C1 (nuclear receptor subfamily 3 group C member 1): ISO PMID:28086911; ISO PMID:31417344; ISO PMID:32497709; 1 more | sexual dimorphism, ISO PMID:15940294; ISO PMID:26180184; ISO PMID:29251811; 4 more | treatment, ISO PMID:25442671
- NR3C2 (nuclear receptor subfamily 3 group C member 2): ISO PMID:16925589 | sexual dimorphism, ISO PMID:23579081; ISO PMID:26180184; ISO PMID:26342748; 1 more
- NRGN (neurogranin): ISO PMID:17579784
- NTRK2 (neurotrophic receptor tyrosine kinase 2): ISO PMID:33915201; ISO PMID:34547370
- OGG1 (8-oxoguanine DNA glycosylase): EXP from CTD PMID:18768699
- PER1 (period circadian regulator 1): ISO PMID:16686691
- PER2 (period circadian regulator 2): ISO PMID:16686691
- PER3 (period circadian regulator 3): ISO PMID:16686691
- POMC (proopiomelanocortin): ISO PMID:16686691 | sexual dimorphism, ISO PMID:22622000; ISO PMID:35143549
- PON1 (paraoxonase 1): EXP from CTD PMID:25463530
- PPARA (peroxisome proliferator activated receptor alpha): treatment, ISO PMID:31489946
- REN (renin): treatment, ISO PMID:30127255; ISO PMID:32604820
- SIGMAR1 (sigma receptor chaperone 1): EXP from CTD PMID:15451042
- SLC6A4 (solute carrier family 6 member 4): sexual dimorphism, ISO PMID:26180184
- TACR3 (tachykinin receptor 3): ISO PMID:31417344
- TNF (tumor necrosis factor): ISO PMID:29089335
- TPH2 (tryptophan hydroxylase 2): ISO PMID:36495386

Disease: Prenatal Exposure Delayed Effects
The consequences of exposing the FETUS in utero to certain factors, such as NUTRITION PHYSIOLOGICAL PHENOMENA; PHYSIOLOGICAL STRESS; DRUGS; RADIATION; and other physical or chemical factors. These consequences are observed later in the offspring after BIRTH.
Identifier: DOID:9001234
Synonyms: Late Effects, Prenatal Exposure
Parent terms: is a Prenatal Injuries
